Compound: TERTATOLOL
Species: Homo sapiens
Database: Probes & Drugs

Targets (8):
- ADRA2A (adrenoceptor alpha 2A): biochemical pActivity 5.18
- ADRB3 (adrenoceptor beta 3): antagonist; biochemical pActivity 8.6
- HTR1A (5-hydroxytryptamine receptor 1A): inhibitor; biochemical pActivity 7.25
- HTR1B (5-hydroxytryptamine receptor 1B): biochemical pActivity 6.74
- HTR2A (5-hydroxytryptamine receptor 2A): biochemical pActivity 5.84
- HTR3A (5-hydroxytryptamine receptor 3A): biochemical pActivity 6.0
- SLC6A2 (solute carrier family 6 member 2): biochemical pActivity 4.53
- SLC6A4 (solute carrier family 6 member 4): biochemical pActivity 4.76
